negative regulation of response to oxidative stress
Caenorhabditis elegans, Gene Ontology annotations

Any process that stops, prevents or reduces the frequency, rate or extent of response to oxidative stress.

Identifier: GO:1902883
Synonyms: down regulation of response to oxidative stress; down-regulation of response to oxidative stress; downregulation of response to oxidative stress
Parent terms: is a negative regulation of response to stimulus; is a regulation of response to oxidative stress
Regulates: negatively regulates response to oxidative stress
Aspect: biological process
Evidence codes: IGI genetic interaction; IMP mutant phenotype

Genes annotated directly (4):
- glit-1 (Neuroligin-like protein glit-1): involved in, IMP PMID:29346364
- ife-2 (Eukaryotic translation initiation factor 4E-2): involved in, IGI with mev-1 PMID:17277769; IMP PMID:17277769
- mev-1 (Succinate dehydrogenase cytochrome b560 subunit, mitochondrial): involved in, IGI with ife-2 PMID:17277769
- tsp-17 (Tetraspanin-17): involved in, IMP PMID:29346364
